# CcpA-2 iModulon

Organism: Streptococcus pyogenes
Source: iModulonDB, dataset modulome
Method: independent component analysis of an RNA expression compendium
Expression variance explained: 8.09%

Member genes:
- adhE (SP5448_00300): acetaldehyde dehydrogenase [Energy production and conversion]
- yhhS (SP5448_01675): multidrug MFS transporter [Function unknown]
- copZ (SP5448_02530): carbonate dehydratase [Energy production and conversion]
- gatC_2 (SP5448_02550): PTS galactitol transporter subunit IIC [Carbohydrate transport and metabolism]
- lacA_1 (SP5448_02555): galactose-6-phosphate isomerase [Carbohydrate transport and metabolism]
- rpiB_1 (SP5448_02560): galactose-6-phosphate isomerase [Carbohydrate transport and metabolism]
- lacC_1 (SP5448_02565): tagatose-6-phosphate kinase [Coenzyme transport and metabolism]
- lacD_1 (SP5448_02570): tagatose-bisphosphate aldolase [Carbohydrate transport and metabolism]
- arcA (SP5448_03210): arginine deiminase [Amino acid transport and metabolism]
- XK27_04650 (SP5448_03215): acetyltransferase [Transcription]
- argF (SP5448_03220): ornithine carbamoyltransferase [Amino acid transport and metabolism]
- arcD (SP5448_03225): arginine:ornithine antiporter [Function unknown]
- ytjP (SP5448_03230): hypothetical protein [Amino acid transport and metabolism]
- arcC (SP5448_03235): carbamate kinase [Amino acid transport and metabolism]
- lctO (SP5448_07805): lactate oxidase [Energy production and conversion]

Regulator: CcpA
Category: Uncharacterized
Overlap with the known regulon: precision 33%, recall 3%
